increased protein degradation during vegetative growth
Schizosaccharomyces pombe, PomBase single-locus phenotype annotations

A cellular process phenotype observed in the vegetative growth phase of the life cycle in which the occurrence of protein degradation is increased.

Identifier: FYPO:0000847
Synonyms: increased protein breakdown during vegetative growth; increased protein catabolic process during vegetative growth; increased protein catabolism during vegetative growth
Parent terms: is a abnormal protein degradation during vegetative growth; is a increased protein degradation

Genes whose perturbation gives this phenotype (14):
- asf1 (histone H3-H4 chaperone Asf1): asf1-30 (amino_acid_mutation, microscopy) PMID:21324894; asf1-30 (amino_acid_mutation, Western blot assay) PMID:21324894
- cox18 (protein Cox18): cox18delta (deletion, Other) PMID:16911509
- hsk1 (Dbf4(Dfp1)-dependent protein kinase Hsk1): hsk1-1312 (amino_acid_mutation, Not assayed or wild type, Western blot assay) PMID:11027263
- mga2 (IPT/TIG ankyrin repeat-containing transcription regulator): mga2delta (deletion, Western blot assay) PMID:28202541
- pyp2 (protein tyrosine phosphatase Pyp2): pyp2-S234A,T279A (amino_acid_mutation, Knockdown, Western blot assay) PMID:23690545
- sdj1 (glyoxylase III Sdj1): sdj1-L169P (amino_acid_mutation, Not assayed or wild type, Western blot assay) PMID:26152728
- spc7 (outer kinetochore KNL network protein, KNL-1 family member, blinkin, Spc7): spc7-23 (nucleotide_mutation, Not assayed or wild type, Western blot assay) PMID:24497846
- srk1 (MAPK-activated protein kinase Srk1): srk1-T463D (amino_acid_mutation, Not assayed or wild type, Western blot assay) PMID:18272791
- sty1 (mitogen-activated protein kinase Sty1): sty1delta (deletion, Western blot assay) PMID:23690545; sty1delta (deletion, Western blot assay) PMID:18272791
- swi1 (replication fork protection complex subunit Swi1): swi1delta (deletion, Western blot assay) PMID:23349636
- tor1 (TORC2 serine/threonine protein kinase Tor1): tor1-AA (amino_acid_mutation, Not assayed or wild type, Western blot assay) PMID:34686329
- tra1 (SAGA complex, phosphatidylinositol pseudokinase subunit Tra1): tra1-AA (amino_acid_mutation, Not assayed or wild type, Western blot assay) PMID:34686329
- tti2 (protein Tti2): tti2+ (wild_type, Knockdown, Western blot assay) PMID:34686329
- vps5 (retromer complex subunit Vps5): vps5delta (deletion, Western blot assay) PMID:22484924
